TBX10 (T-box transcription factor 10)
Homo sapiens, ChEA3 tissue library, prostate

Content: genes co-expressed with the factor in samples of this tissue

Co-expressed genes (300):
DEFA6, DEFA5, DKK4, SORCS3, NOTUM, NUDT8, KRT43P, DUX4L27, CLDN10, ALDH3B2, GGT1, XXBAC-BPG181M17.5, RP11-162O14.1, RP11-162O14.2, MT4, DEFA7P, NDUFA7, ACY1, RP11-277E18.2, BPIFB2, SYNE4, MTCO3P12, TAFA4, ALOX12B, ZNF511,
SPG21, SLC25A10, SLC43A1, ALDH18A1, ALOX15, PODXL2, PYCR1, KLK15, PRDX2, PCBD1, REPIN1, PGAP2, ISOC2, UQCRFS1, MESP2, SLC25A11, ZBTB42, TXN2, LARGE2, YIF1B, RPL22L1, MLX, IFNL3P1, AP1M2, GCAT,
ECHS1, CMBL, NDUFS3, SAXO5, FUOM, SMIM45, GTF3A, POLD2, FBXW9, FADS2, SYCE2, PCCB, TTLL12, PRMT6, TCTN3, MTCH2, MAGEA3, EIF4EBP3, PLA1A, GAMT, QRICH2, CKMT1B, FAM174C, MAZ, EEFSEC,
APRT, TST, RSPH14, NDUFB10, RP11-259G18.2, MMP15, COX5A, PEX16, NDN, WNT8B, CHCHD10, SNRPN, LRFN2, MAGEA2, SERPINA11, EIF3K, ETV2, MAGEA6, SMKR1, AZGP1P2, FMC1, MB, FGF3, AP1S1, PRPS1,
DDT, CYB561, MRPL17, FOXRED1, MDH2, ATP6V0E2, GPI, NDUFB4, IL17D, INSM1, TMEM179B, HBQ1, NALF2, CLDND2, ACO2, SHBG, SLC25A33, POLR2I, COA4, MAGEA12, SLC45A2, CCDC177, FANCF, PIERCE2, MRPL57,
ZNF239, COL26A1, SYNGR2, FRAT2, ADCK2, ZNF32, FZD9, ECH1, MAGEA1, ABCB6, HDHD5, MRPL40, DOLK, CSAG1, HMBS, ZP3, PNPO, INTS5, GPHA2, HNRNPL, ICAM3, PARVB, PNMA6A, NMRAL1, RP11-599B13.9,
ALG8, SLC39A3, DLL3, FGF21, B4GALT3, MIF, DRG2, MLST8, F12, ALDH1B1, CKMT1A, SNU13, RTN4RL2, PAK4, HRC, PRDM12, RP5-1028K7.3, ATP5F1B, NIPSNAP1, ERVMER34-1, TKFC, PTPA, TMX2, MRPL45, AHCY,
SAMM50, AIF1L, CCDC167, NEIL2, ELAVL1, GJB1, DCXR, MRPL37, SLC25A35, UQCRC2, EEF2, SMARCD2, COX6B1, GTF3C6, ETFA, GSC, RPS15, NT5DC2, CRYL1, TRAP1, ADCK1, EPHX1, TP53, HNRNPF, YWHAE,
C1QBP, ATP6V1F, ELOCP20, RPL7A, CYB5A, MRPL38, NUDT19, STYXL1, BSCL2, LYSET, PNMA3, ARHGEF26, MRPL24, PRKACB, FOXRED2, COMT, CAMKK1, EN2, VPS25, SRM, ATP5MC2, TLE6, ZBTB45, ACOT1, HIGD2A,
LAMTOR1, JPT1, METTL26, MPND, NAGA, OXLD1, PIGW, UBB, KRT10-AS1, WNT10B, PEX5, PRKAG1, IMP3, MRPL3, COQ8A, PDXP, PRDX3, PSKH1, RP4-604G5.3, POLR1D, AIMP2, MCAT, WSB2, AP002414.1, MRM3,
HTR3A, TMED3, MPC2, ACAD9, C19orf73, COQ9, MRPL16, DUSP9, NDUFAB1, GRK1, SURF1, HADH, AGK, TMEM141, VSIG10L, AIFM1, ABCC6P2, MICU2, ATP13A1, MRPL12, THEM6, GOT2, SLC7A1, TUBA3E, MPDU1,
RASSF3, UQCR11, MARS2, PTGFR, MRPS33, RAB5C, TUT1, MTARC1, PITPNA, MPI, PAGE1, MAJIN, TMEM183A, ELL3, DEFA11P, RP11-296A16.1, SORD, CLPP, NHERF1, ASNSP1, NCBP2L, ATXN10, SHMT1, MCRIP2, EIF3I
